# positive regulation of intracellular signal transduction

Organism: Caenorhabditis elegans
Source: Gene Ontology annotations
Aspect: biological process
Evidence codes: IEA electronic annotation; NAS non-traceable author statement

Any process that activates or increases the frequency, rate or extent of intracellular signal transduction.

Genes annotated directly (3):
- ubc-13 (Ubiquitin-conjugating enzyme E2 13): involved in, NAS PMID:24595290
- uev-1 (Ubiquitin-conjugating enzyme E2 ): involved in, NAS PMID:24595290
- lmtr-2 (Ragulator complex protein LAMTOR2 homolog): involved in, IEA

Complexes and other annotated entities (1):
- ubc-13-uev-1 ubiquitin-conjugating enzyme E2 complex: involved in, NAS PMID:24595290

Further genes annotated to more specific terms (59):
- air-2 (Aurora/IPL1-related protein kinase 2)
- bir-1 (Chromosomal passenger complex protein bir-1)
- cdf-1 (Cation diffusion facilitator family protein 1;Zinc transporter 1)
- cebp-1 (CCAAT/enhancer-binding protein homolog 1)
- csc-1 (Chromosome segregation and cytokinesis defective protein 1)
- cyk-3 (Ubiquitin carboxyl-terminal hydrolase cyk-3)
- daf-2 (Insulin-like receptor subunit beta;Protein kinase domain-containing protein;receptor protein-tyrosine kinase)
- ddr-2 (Discoidin domain-containing receptor tyrosine kinase B)
- egl-15 (Myoblast growth factor receptor egl-15;receptor protein-tyrosine kinase)
- F35H12.1 (Schwannomin interacting protein 1 C-terminal domain-containing protein)
- F36F2.1 (Actin-binding Rho-activating protein)
- F39C12.1 (GATOR2 complex protein MIO zinc-ribbon like domain-containing protein)
- fem-3 (Sex-determination protein fem-3)
- flcn-1 (Folliculin;Folliculin DENN domain-containing protein;UDENN FLCN/SMCR8-type domain-containing protein)
- frm-7 (FERM domain-containing protein)
- gcy-22 (Receptor-type guanylate cyclase gcy-22)
- gcy-6 (Receptor-type guanylate cyclase gcy-6)
- hen-1 (HEsitatioN behavior)
- ksr-1 (Kinase suppressor of Ras A)
- let-23 (Receptor tyrosine-protein kinase let-23;receptor protein-tyrosine kinase)
- let-756 (Protein let-756)
- let-765 (Protein strawberry notch homolog)
- lin-18 (Inactive tyrosine-protein kinase RYK)
- lmtr-3 (Late endosomal/lysosomal adaptor and MAPK and MTOR activator 5)
- lmtr-5 (Late endosomal/lysosomal adaptor and MAPK and MTOR activator 5)
- mel-26 (Protein maternal effect lethal 26;Protein roadkill)
- msp-77 (Major sperm protein 77/79)
- msp-79 (Major sperm protein 77/79)
- nck-1 (NCK (Non-Catalytic region of tyrosine Kinase) adaptor protein family)
- ndk-1 (Nucleoside diphosphate kinase)
- npp-18 (Nucleoporin SEH1)
- npp-20 (Protein SEC13 homolog)
- oma-1 (CCCH-type zinc finger protein oma-1)
- oma-2 (CCCH-type zinc finger protein oma-2)
- otub-4 (ubiquitinyl hydrolase 1)
- pde-6 (Phosphodiesterase;putative 3',5'-cyclic phosphodiesterase pde-6)
- pod-1 (Coronin-7)
- prk-2 (Serine/threonine-protein kinase prk-2)
- ptp-2 (Tyrosine-protein phosphatase non-receptor type ptp-2)
- raga-1 (GTP-binding protein)
- ragc-1 (Ras-related GTP-binding protein C)
- rgef-1 (Ras guanyl-releasing protein 3)
- rheb-1 (GTP-binding protein Rheb homolog 1)
- rict-1 (RICTOR_N domain-containing protein;Rapamycin-insensitive companion of mTOR domain-containing protein)
- riok-1 (Serine/threonine-protein kinase RIO1)
- rod-1 (Kinetochore-associated protein rod-1)
- soc-2 (Leucine-rich repeat protein soc-2)
- spdl-1 (Spindly-like protein spdl-1)
- sur-7 (SUppressor of activated let-60 Ras)
- svh-1 (Serine protease svh-1)
- svh-2 (Tyrosine-protein kinase receptor svh-2)
- T14E8.2 (uncharacterized protein)
- T26C12.3 (RING-type domain-containing protein)
- tag-243 (Costars domain-containing protein)
- tpa-1 (Protein kinase C-like 1)
- wac-1.1 (WW domain-containing protein)
- Y57A10A.31 (RING-type domain-containing protein)
- Y67H2A.2 (Kelch domain-containing protein 10)
- zyg-1 (putative serine/threonine-protein kinase zyg-1)

Identifier: GO:1902533
Synonyms: positive regulation of intracellular signaling chain; up regulation of intracellular signal transduction; up regulation of intracellular signaling chain; up-regulation of intracellular signal transduction; up-regulation of intracellular signaling chain; upregulation of intracellular signal transduction
Parent terms: is a positive regulation of signal transduction; is a regulation of intracellular signal transduction
Regulates: positively regulates intracellular signal transduction
Child terms with annotated genes: positive regulation of TOR signaling (16); positive regulation of hippo signaling (3); positive regulation of canonical NF-kappaB signal transduction (1); positive regulation of MAPK cascade (18); positive regulation of calcium-mediated signaling (2); positive regulation of small GTPase mediated signal transduction (10); positive regulation of phosphatidylinositol 3-kinase/protein kinase B signal transduction (4); positive regulation of stress-activated protein kinase signaling cascade (1); positive regulation of non-canonical NF-kappaB signal transduction (1); positive regulation of cell cycle checkpoint (6); positive regulation of intrinsic apoptotic signaling pathway (1)
